Disease: congenital myopathy
Species: Rattus norvegicus
Database: Alliance of Genome Resources disease annotations
Description: A myopathy that is characterized by hypotonia and weakness, usually present from birth.
Identifier: DOID:0081337
Synonyms: Batten Turner congenital myopathy
Parent terms: is a myopathy
Child terms with annotated genes: congenital myopathy 13 (1); congenital myopathy 25 (1); congenital myopathy 26 (1); congenital myopathy 27 (1); congenital myopathy 28 (1); congenital myopathy 29 (1); Compton-North congenital myopathy (1); congenital myopathy 4A (2); congenital myopathy 6 (8); congenital myopathy 1B (1); congenital myopathy 2B (1); congenital myopathy 2C (1); congenital myopathy 5 (1); congenital myopathy 8 (1); congenital myopathy 9A (1); congenital myopathy 9B (1); congenital myopathy 10B (1); congenital myopathy 14 (1); congenital myopathy 15 (1); congenital myopathy 16 (1); congenital myopathy 17 (1); congenital myopathy 18 (1); congenital myopathy 19 (1); congenital myopathy 20 (1); congenital myopathy 21 (4); congenital myopathy 22A (1); congenital myopathy 22B (1); congenital myopathy 4B (1); congenital myopathy 23 (1); hyaline body myopathy (7); congenital myopathy 10A (1); myotonia congenita (10); nemaline myopathy (22); congenital myopathy 1A (2); congenital structural myopathy (50)
Evidence codes: IEA electronic annotation

Associated genes (3):
- Hacd1 (3-hydroxyacyl-CoA dehydratase 1): implicated via orthology, IEA based on HACD1 (Hsa)
- Ldb3 (LIM domain binding 3): implicated via orthology, IEA based on Ldb3 (Mmu)
- Selenon (selenoprotein N): implicated via orthology, IEA based on selenon (Dre)

Further genes annotated to more specific terms (98):
- Fxr1 (FMR1 autosomal homolog 1)
- Dstn (destrin, actin depolymerizing factor)
- Cfl2 (cofilin 2)
- Myh6 (myosin heavy chain 6)
- Mtmr7 (myotubularin related protein 7)
- Svil (supervillin)
- Hspb8 (heat shock protein family B (small) member 8)
- Tpm3 (tropomyosin 3)
- Ttn (titin)
- Myh2 (myosin heavy chain 2)
- Dnm2 (dynamin 2)
- Myh4 (myosin heavy chain 4)
- Ryr1 (ryanodine receptor 1)
- Flna (filamin A)
- Myh7 (myosin heavy chain 7)
- Ryr2 (ryanodine receptor 2)
- Myf6 (myogenic factor 6)
- Acta1 (actin, alpha 1, skeletal muscle)
- Amph (amphiphysin)
- Mtmr9 (myotubularin related protein 9)
- Dst (dystonin)
- Mx1 (MX dynamin like GTPase 1)
- Tpm2 (tropomyosin 2)
- Actg1 (actin, gamma 1)
- Tnnc2 (troponin C2, fast skeletal type)
- Actn2 (actinin alpha 2)
- Map3k20 (mitogen-activated protein kinase kinase kinase 20)
- Dnajb4 (DnaJ heat shock protein family (Hsp40) member B4)
- Klhl40 (kelch-like family member 40)
- Bag3 (BAG cochaperone 3)
- Ky (kyphoscoliosis peptidase)
- Hmgcs1 (3-hydroxy-3-methylglutaryl-CoA synthase 1)
- Myh15 (myosin, heavy chain 15)
- Klhl41 (kelch-like family member 41)
- Myot (myotilin)
- Mtmr6 (myotubularin related protein 6)
- Lmod3 (leiomodin 3)
- Col6a2 (collagen type VI alpha 2 chain)
- Cntn1 (contactin 1)
- Klhl31 (kelch-like family member 31)
- Myl1 (myosin, light chain 1)
- Mtm1 (myotubularin 1)
- Clcn1 (chloride voltage-gated channel 1)
- Dnajb13 (DnaJ heat shock protein family (Hsp40) member B13)
- Tnnt2 (troponin T2, cardiac type)
- Mtmr14 (myotubularin related protein 14)
- Myo18b (myosin XVIIIb)
- Mybpc1 (myosin binding protein C1)
- Pdlim7 (PDZ and LIM domain 7)
- Flnc (filamin C)
- Megf10 (multiple EGF-like domains 10)
- Cav3 (caveolin 3)
- Mtmr4 (myotubularin related protein 4)
- Scn4a (sodium voltage-gated channel alpha subunit 4)
- Pax7 (paired box 7)
- Neb (nebulin)
- Myh13 (myosin heavy chain 13)
- Stac3 (SH3 and cysteine rich domain 3)
- Des (desmin)
- Pacsin3 (protein kinase C and casein kinase substrate in neurons 3)
- Msto1 (misato mitochondrial distribution and morphology regulator 1)
- Mtmr2 (myotubularin related protein 2)
- Flnb (filamin B)
- Myl2 (myosin light chain 2)
- Myh7b (myosin heavy chain 7B)
- Bin2 (bridging integrator 2)
- Myh3 (myosin heavy chain 3)
- Gfer (growth factor, augmenter of liver regeneration)
- Cryaa (crystallin, alpha A)
- Ccdc78 (coiled-coil domain containing 78)
- Hspb2 (heat shock protein family B (small) member 2)
- Jph1 (junctophilin 1)
- Ctns (cystinosin, lysosomal cystine transporter)
- Cacna1s (calcium voltage-gated channel subunit alpha1 S)
- Cfl1 (cofilin 1)
- Actb (actin, beta)
- Kbtbd13 (kelch repeat and BTB domain containing 13)
- Ankrd1 (ankyrin repeat domain 1)
- Tnnt1 (troponin T1, slow skeletal type)
- Mtmr3 (myotubularin related protein 3)
- Bin1 (bridging integrator 1)
- Dnajb1 (DnaJ heat shock protein family (Hsp40) member B1)
- Cryab (crystallin, alpha B)
- Dnajb5 (DnaJ heat shock protein family (Hsp40) member B5)
- Tuba4a (tubulin, alpha 4A)
- Unc45b (unc-45 myosin chaperone B)
- Speg (striated muscle enriched protein kinase)
- Actg1l1 (actin, gamma 1 like 1)
- Tnnt3 (troponin T3, fast skeletal type)
- LOC102552318 (actin-like)
- Mtmr1 (myotubularin related protein 1)
- Pln (phospholamban)
- Myod1 (myogenic differentiation 1)
- Pyroxd1 (pyridine nucleotide-disulphide oxidoreductase domain 1)
- Hspb6 (heat shock protein family B (small) member 6)
- Mypn (myopalladin)
- Ryr3 (ryanodine receptor 3)
- Pdlim5 (PDZ and LIM domain 5)
